Organism: Drosophila melanogaster
Source: FlyBase phenotype annotations (phenotypic class, or the anatomical structure affected)

Genes whose perturbation gives this phenotype (1):
- spin (spinster): spin<N> (supernumerary, somatic clone) PMID:15998804; spin<11F5> (supernumerary, somatic clone) PMID:15998804; spin<E14.1> (supernumerary, somatic clone) PMID:15998804

Phenotype: monopolar laminar cell
